Set: 22Q11 Partial Monosomy Syndrome
Species: Homo sapiens
Database: Enrichr library GeDiPNet 2023
Set type: genes associated with a disease
Resource: http://gedipnet.bicnirrh.res.in/

Genes (9):
ARVCF, COMT, GP1BB, HIRA, JMJD1C, RREB1, SEC24C, TBX1, UFD1
